Gene set: ICC12
Species: Homo sapiens
Database: Enrichr library DepMap CRISPR GeneDependency CellLines 2023
Set type: genes whose CRISPR knockout reduces the fitness of a cancer cell line
Resource: https://depmap.org/

Genes (190):
ABI1, ADAT3, AGAP9, ALX3, ARF6, ARHGEF7, ARPC2, ASS1, ATXN10, ATXN7L3, BAP1, BARHL2, BET1, BIRC6, BRAF, BRAT1, BRCA1, BRK1, BRPF1, CACNB3, CADM4, CASC3, CBLL1, CD151, CDH1,
CEP131, CERS2, CHTOP, CNOT2, COG2, CRK, CRYGD, CSH2, CTDNEP1, CTNNA1, CWC25, CYFIP1, DCTN1, DDA1, DLG5, DOCK5, DROSHA, EAF1, EDC4, EFR3A, EHBP1L1, EIF2AK4, EIF3L, EIF5B, ELAVL1,
EXOC8, FAAP20, FAM229A, FAM25A, FBLIM1, FOSL1, FOXO3, GCN1, GGTLC1, GJA3, GOLGA8N, GOLGA8R, GRK2, HAPLN2, HECTD1, ICE2, IGF1R, IGLON5, ILK, INTS10, INTS14, ITGA3, ITGB1, JAZF1, JUNB,
KLF5, LAGE3, LCE3C, LENG8, LRRC32, MAEA, MAP1LC3B, MAP1LC3B2, MAP2K1, MAPK1, MARK2, MED10, MED7, MPRIP, MYBL2, MYO1H, MZF1, NACA2, NASP, NCKAP1, NSMCE2, NUP58, OLFML3, OR10C1, OR1E2,
OR4C46, OR6C6, OR7G3, OST4, PARD6B, PCNX3, PDCL3, PIK3R4, PKN2, PPME1, PPP1R1A, PRAMEF18, PRDM10, PRKCZ, PSMG1, PTK2, PTPN1, PXN, RAB10, RAB11A, RAB42, RAB7A, RABIF, RANBP3, RB1CC1,
RCOR2, RELA, RMND5A, RNF31, RRAGC, RSRC2, SAMD4B, SETD2, SETDB1, SFTA2, SHLD2, SLC16A5, SLC25A38, SLC39A10, SLC3A2, SLC7A5, SLX9, SMS, SMUG1, SNRNP48, SOX9, SPMAP1, SSBP3, STRIP1, STUB1,
STX4, STXBP3, TACC3, TAF13, TAX1BP3, TBL1XR1, TBX1, TEAD1, TEAD3, TFAP4, THOC6, TLN1, TMEM41B, TNS3, TRAF2, TSEN34, TSPYL5, TXNDC9, UBA5, UBE2H, UBE2V1, UBR5, UFC1, UFM1, USP18,
VANGL2, VCL, VPS16, VPS4B, WDR26, WDR48, WDR73, WWTR1, YEATS2, YTHDF2, ZC3H13, ZC3H3, ZFP36L1, ZFR, ZNF638
